GO term: Golgi reassembly
Species: Homo sapiens
Database: Gene Ontology annotations
Description: The reformation of the Golgi following its breakdown and partitioning contributing to Golgi inheritance.
Identifier: GO:0090168
Synonyms: Golgi apparatus reassembly
Parent terms: is a Golgi organization; is a cellular component assembly; part of Golgi inheritance
Aspect: biological process
Evidence codes: IBA biological aspect of ancestor; IEA electronic annotation; IMP mutant phenotype

Genes annotated directly (5):
- STK25 (serine/threonine kinase 25): involved in, IMP (occurs in cell leading edge; happens during wound healing, spreading of cells) PMID:20332113
- YWHAZ (tyrosine 3-monooxygenase/tryptophan 5-monooxygenase activation protein zeta): involved in, IMP (occurs in cell leading edge; happens during wound healing, spreading of cells) PMID:20332113
- PDCD10 (programmed cell death 10): involved in, IMP (occurs in cell leading edge; happens during wound healing, spreading of cells) PMID:20332113; IBA
- VCPIP1 (valosin containing protein interacting protein 1): involved in, IBA; IEA
- VPS13B (vacuolar protein sorting 13 homolog B): involved in, IMP PMID:21865173
